# MP_ABNORMAL_DUODENUM_MORPHOLOGY

Organism: Mus musculus
Source: MSigDB 2026.2.Mm, Mammalian Phenotype Ontology

any structural anomaly of the first division of the small intestine that extends from the pyloris to the junction with the jejunum

Members (47):
Cldn15, Pramel12, Lipa, Smad4, Mnx1, Ap1m2, Spink1, Manba, Shh, Fbxl3, Prkg1, Stpg4, Slc12a5, Man2c1, Clmp, Dennd5b, Gatm, Slc29a3, Car2, Il2ra, Car9, Cdkn1c, Smtn, Fdx2, Tmem248,
Fam227b, Ihh, Rbm22, Plg, Epcam, Kif16b, Celsr3, Ireb2, Runx1t1, Kl, Gdnf, Ak4, Pitx2, Nos1, Fads6, Pdx1, Ldaf1, Nkx2-3, Cadps2, Psph, Vamp4, Stk11

Exact source: MP:0003271
